Phenotype: increased number of Rad52 foci during cellular response to chromium
Species: Schizosaccharomyces pombe
Database: PomBase single-locus phenotype annotations
Description: A cell phenotype observed in the vegetative growth phase of the life cycle in which the number of sites at which the protein Rad52 (also called Rad22) accumulates is greater than normal during a cellular response to chromium ions.
Identifier: FYPO:0006678
Synonyms: increased number of Rad22 foci during cellular response to chromium; increased number of Rad52 foci during cellular response to chromium during vegetative growth; increased number of Rad52 foci during cellular response to chromium ions
Parent terms: is a increased number of Rad52 foci during vegetative growth

Genes whose perturbation gives this phenotype (2):
- cds1 (replication checkpoint kinase cds1): cds1delta (deletion, Epitope-tagged protein immunolocalization experiment data) PMID:30148840
- rad1 (checkpoint clamp complex protein Rad1): rad1delta (deletion, Epitope-tagged protein immunolocalization experiment data) PMID:30148840
